Organism: Homo sapiens
Source: Probes & Drugs

Targets (10):
- ACAD11 (acyl-CoA dehydrogenase family member 11): inhibitor; biochemical pActivity 6.16
- CHUK (component of inhibitor of nuclear factor kappa B kinase complex): biochemical pActivity 5.9
- COX5A (cytochrome c oxidase subunit 5A): inhibitor; biochemical pActivity 6.07
- DCTPP1 (dCTP pyrophosphatase 1): inhibitor; biochemical pActivity 5.67
- IKBKB (inhibitor of nuclear factor kappa B kinase subunit beta): biochemical pActivity 6.6
- NNT (nicotinamide nucleotide transhydrogenase): inhibitor; biochemical pActivity 5.67
- RIOK2 (RIO kinase 2): inhibitor; biochemical pActivity 5.65
- SLC25A4 (solute carrier family 25 member 4): inhibitor; biochemical pActivity 5.69
- SLC25A6 (solute carrier family 25 member 6): inhibitor; biochemical pActivity 5.69
- TAOK1 (TAO kinase 1): inhibitor; biochemical pActivity 5.77

Compound: GSK846226A
